Disease: Invasive Candidiasis
Species: Mus musculus
Database: Rat Genome Database disease ontology annotations
Description: An important nosocomial fungal infection with species of the genus CANDIDA, most frequently CANDIDA ALBICANS. Invasive candidiasis occurs when candidiasis goes beyond a superficial infection and manifests as CANDIDEMIA, deep tissue infection, or disseminated disease with deep organ involvement.
Identifier: DOID:9000522
Synonyms: Invasive Candidiases
Parent terms: is a candidiasis; is a Invasive Fungal Infections
Child terms with annotated genes: Candidemia (2)
Evidence codes: IEP expression pattern; ISO sequence orthology

Genes annotated directly (2):
- Itgam (integrin alpha M): IEP PMID:21063074
- Ptx3 (pentraxin related gene): severity, ISO PMID:30275011

Further genes annotated to more specific terms (2):
Cd1d1 Ephb2
